Gene set: pyrimidine deoxyribonucleotide catabolic process
Species: Homo sapiens
Database: Harmonizome dataset GO Biological Process Annotations 2015
Description: The chemical reactions and pathways resulting in the breakdown of a pyrimidine deoxyribonucleotide, a compound consisting of nucleoside (a pyrimidine base linked to a deoxyribose sugar) esterified with a phosphate group at either the 3' or 5'-hydroxyl group of the sugar. (Gene Ontology, GO_0009223)
Link: http://amigo.geneontology.org/amigo/term/GO:0009223
Set type: biological process

Genes (8):
DUT, MBD4, NT5C, NT5M, NTHL1, SMUG1, TDG, UNG
